Organism: Homo sapiens
Source: miEAA, miRTarBase mature

microRNAs (37):
- hsa-miR-19b-3p
- hsa-miR-3609
- hsa-miR-106a-5p
- hsa-miR-17-5p
- hsa-let-7i-5p
- hsa-miR-873-5p
- hsa-miR-130a-3p
- hsa-miR-142-5p
- hsa-miR-20b-5p
- hsa-miR-23a-3p
- hsa-miR-4762-5p
- hsa-miR-4655-3p
- hsa-miR-4796-3p
- hsa-miR-106b-5p
- hsa-miR-6803-3p
- hsa-miR-98-5p
- hsa-miR-301a-3p
- hsa-miR-301b-3p
- hsa-miR-3666
- hsa-miR-3938
- hsa-miR-20a-5p
- hsa-miR-4295
- hsa-miR-122-5p
- hsa-miR-519c-3p
- hsa-miR-548ah-5p
- hsa-miR-1298-5p
- hsa-miR-519b-3p
- hsa-miR-93-5p
- hsa-miR-18a-3p
- hsa-miR-519a-3p
- hsa-miR-642a-5p
- hsa-miR-130b-3p
- hsa-miR-454-3p
- hsa-miR-519d-3p
- hsa-miR-6853-3p
- hsa-miR-526b-3p
- hsa-miR-5590-3p

microRNA set: EGLN3
